Organism: Homo sapiens
Source: Gene Ontology annotations
Aspect: biological process
Evidence codes: IDA direct assay; IMP mutant phenotype; ISS sequence or structural similarity

Genes annotated directly (3):
- LIMCH1 (LIM and calponin homology domains 1): involved in, IMP PMID:28228547
- SHTN1 (shootin 1): involved in, ISS
- VIL1 (villin 1): involved in, IDA PMID:15342783

GO term: cytoplasmic actin-based contraction involved in cell motility
The actin filament-based movement by which cytoplasmic actin filaments slide past one another resulting in a contraction that propels the cell from one place to another.
Identifier: GO:0060327
Parent terms: is a actin-mediated cell contraction; part of cell motility
